Organism: Homo sapiens
Source: DisGeNET, all sources
Class: Congenital Abnormality

Score 0.3 or more (4):
SOX2, STRA6, RAX, PAX6

Score 0.1 to 0.3 (57):
- OTX2 (orthodenticle homeobox 2)
- BMP4 (bone morphogenetic protein 4)
- SIX6 (SIX homeobox 6)
- TFAP2A (transcription factor AP-2 alpha)
- MAB21L2 (mab-21 like 2)
- GLI2 (GLI family zinc finger 2)
- HCCS (holocytochrome c synthase)
- RARB (retinoic acid receptor beta)
- RBP4 (retinol binding protein 4)
- COL4A1 (collagen type IV alpha 1 chain)
- COX7B (cytochrome c oxidase subunit 7B)
- DAG1 (dystroglycan 1)
- FANCB (FA complementation group B)
- FKTN (fukutin)
- KIF11 (kinesin family member 11)
- NAA10 (N-alpha-acetyltransferase 10, NatA catalytic subunit)
- LARGE1 (LARGE xylosyl- and glucuronyltransferase 1)
- SEMA3E (semaphorin 3E)
- RXYLT1 (ribitol xylosyltransferase 1)
- POMT1 (protein O-mannosyltransferase 1)
- B4GAT1 (beta-1,4-glucuronyltransferase 1)
- RPGRIP1L (RPGRIP1 like)
- SMCHD1 (structural maintenance of chromosomes flexible hinge domain containing 1)
- GRIP1 (glutamate receptor interacting protein 1)
- SH2B1 (SH2B adaptor protein 1)
- B9D1 (B9 domain containing 1)
- POMT2 (protein O-mannosyltransferase 2)
- WDPCP (WD repeat containing planar cell polarity effector)
- TMEM216 (transmembrane protein 216)
- NDUFB11 (NADH:ubiquinone oxidoreductase subunit B11)
- BCOR (BCL6 corepressor)
- MKS1 (MKS transition zone complex subunit 1)
- CEP55 (centrosomal protein 55)
- POMGNT1 (protein O-linked mannose N-acetylglucosaminyltransferase 1 (beta 1,2-))
- CHD7 (chromodomain helicase DNA binding protein 7)
- RPGRIP1 (RPGR interacting protein 1)
- CC2D2A (coiled-coil and C2 domain containing 2A)
- SMOC1 (SPARC related modular calcium binding 1)
- PORCN (porcupine O-acyltransferase)
- FKRP (fukutin related protein)
- TMEM231 (transmembrane protein 231)
- CSPP1 (centrosome and spindle pole associated protein 1)
- TCTN2 (tectonic family member 2)
- FRAS1 (Fraser extracellular matrix complex subunit 1)
- CEP290 (centrosomal protein 290)
- B9D2 (B9 domain containing 2)
- POMK (protein O-mannose kinase)
- TMEM107 (transmembrane protein 107)
- POMGNT2 (protein O-linked mannose N-acetylglucosaminyltransferase 2 (beta 1,4-))
- TMEM67 (transmembrane protein 67)
- B3GALNT2 (beta-1,3-N-acetylgalactosaminyltransferase 2)
- FREM1 (FRAS1 related extracellular matrix 1)
- HYLS1 (HYLS1 centriolar and ciliogenesis associated)
- FREM2 (FRAS1 related extracellular matrix 2)
- SOX2-OT (SOX2 overlapping transcript)
- KIF7 (kinesin family member 7)
- CRPPA (CDP-L-ribitol pyrophosphorylase A)

Score below 0.1, mostly text-mined (28):
ALDH1A3, VSX2, ANOP1, SOX3, GDF6, AVP, FOXC1, FOXE3, GH1, GJA8, HSP90AA1, IGF1, KITLG, MITF, NDP, SKI, TCF3, TCOF1, LHX2, YAP1, VAX1, VAX2, TMX3, SLC39A4, CDK5RAP2,
TEX11, ASXL1, RBM24

Disease: Anophthalmos
UMLS: C0003119
